# GRHL3 (grainyhead like transcription factor 3)

Organism: Homo sapiens
Source: ChEA3 tissue library, pancreas
Content: genes co-expressed with the factor in samples of this tissue

Co-expressed genes (300):
FSCN1, HS3ST6, POM121L2, MFGE8, PLS3, TM9SF4, FAM43B, KCNQ5, GALNT7, ZBTB5, GOLGA2P10, CCNJL, CACNG7, SPMAP2, ALKAL1, HTR1B, MICB, DLX3, C7orf57, PEDS1, BASP1, LRFN1, KLHL5, ASXL1, GFY,
PDGFB, NXN, PERP, TRIM6, HOXD1, PITX3, AKT2, DLX2, ARSJ, ESX1, POFUT1, ARHGAP29, PRRT4, CROCCP1, SLC4A7, NKX2-8, RP11-126O22.8, HAPLN3, SLC35F2, NETO2, SLC35A2, TTYH3, HOXC10, RP11-126O22.10, C1QTNF12,
CTB-60B18.23, NRARP, HOXC11, RYR1, KREMEN2, PRR5-ARHGAP8, TPBG, RP11-1100L3.4, PRR35, JPT2, PADI2, TBX1, DDX43, DSC3, OLFML2A, CRIM1, SUPT5H, CHRNA4, ZIC2, ELFN1, NID1, FOXK2, NAP1L1P1, E2F7, RP11-126O22.4,
RP11-885L14.1, ERVV-2, UPP1, TEX15, RP1-302G2.5, RP11-126O22.11, SLC7A10, EPB41L2, TNNT1, CCNP, AJUBA, RP11-126O22.9, PIM1, TIMM50, CYP26C1, TSC22D2, PLEKHG2, LGALS7, CD70, DLL3, ITGA6, FSCN1P1, ZIC5, CACNA1G, ADGRB2,
RP11-561C5.4, OTOP2, HOXA1, MERTK, RP11-126O22.2, GCN1, KCTD1, HMX3, UBASH3B, KHSRPP1, HM13, AFAP1, CRYAA, GNG13, TRIO, TMEM123, CH507-152C13.3, CD109, CCN1, CBL, FZD9, MAP3K10, SKIDA1, CTXN1, NACC1,
QKI, HAS3, OSR2, EGFR, RHPN2, CBARP, RIPK4, BNC1, SERTAD2, MID1, RP11-126O22.5, DDIAS, OR1F1, COL18A1, HOXC4, ABCC1, BARX1, TCAM1P, DYRK1B, EID2, SERPINB5, FRMD5, TNNI3, CDH4, RP11-561N12.5,
RP11-126O22.6, FIBCD1, CIMIP2B, PTGER4, H3P4, FKBP1A, CEND1, MED29, GRHPR, VAX1, PTPN14, WWC2, RNF44, ART5, ATAD2, COL11A1, MOSPD1, FGF11, MGARP, KIF25, CDCA4, CSNK2A1, IGF2BP2, NACC2, ACTN3,
PCDHB17P, NHLRC4, ARHGAP42P2, GRK1, LA16C-60H5.7, F2RL1, HES2, SELENOV, NXPH2, TBC1D8, CREBZF, LDHBP2, CDH3, STAC, PDCL3P3, RP11-325P15.1, FOXO1B, CCNYL1, CENPVL3, TRIM6-TRIM34, CARS1, SEC23IP, RUMY2, HTR7, RP11-364B14.3,
MREG, NKX2-4, NMBR, PAWR, RP11-834C11.12, TBX18, LDHB, RP11-145E5.5, KPNB1, SERPINH1P1, RBM24, ACTG1, AC104057.1, GOLGA2P7, FZD2, PRAME, ACTN4, NTN3, ANKRD52, KCNG1, E2F5, CDCA7L, PANK4, SMIM45, ALX1,
PCDH19, DLK2, STEAP1B, EPHA2, KRT8P8, SUN3, RP11-815J4.7, EIF4G1, CAPN14, ARHGAP19, ARSI, U2AF2, ASS1P11, OOEP, STK26, PLAGL2, ARID3B, TGIF1, EP400, PXN, ANLN, P3H4, MYPN, ADAM17, FLNB,
KCNJ5-AS1, SP9, PHF13, CFAP77, AMOTL2, HMX2, HAUS6P3, RACGAP1, IGDCC3, TENT5B, RP11-126O22.1, EPHA7, SLFN13, AC013461.1, P3H2, RP11-126O22.3, MELK, NEU4, WDFY1, FASN, YBX2, SBK3, CRABP2, BCORL1, CRIPTOP7,
RP11-126O22.7, SLC9A7, EIF4G2, IFNL2, WEE1, RP11-344E13.1, CLCNKB, KIF23, TMEM278, PNMA5, PHLDA1, LLNLR-304A6.2, ZNHIT6, CDC25A, SLC6A2, CCDC85C, RP11-146E13.5, NSD2, CYP4F22, AVPR2, ACP7, RPSAP65, SIX4, ABCA12, AC009336.19
